Organism: Homo sapiens
Source: Harmonizome dataset Pathway Commons Protein-Protein Interactions
Set type: interacting protein
Association: protein-protein associations from low-throughput or high-throughput protein-protein interaction data
Measurement: association by data aggregation

Genes (2):
- ELAVL1 (ELAV like RNA binding protein 1)
- UBC (ubiquitin C)

Set: RNF212
ring finger protein 212. This gene encodes a RING finger protein that may function as a ubiquitin ligase. The encoded protein may be involved in meiotic recombination. This gene is located within a linkage disequilibrium block and polymorphisms in this gene may influence recombination rates. Alternate splicing results in multiple transcript variants.[provided by RefSeq, Oct 2010] (NCBI Entrez Gene Database, 285498)
Link: http://www.ncbi.nlm.nih.gov/gene/285498
